PKN1 (protein kinase N1)
Homo sapiens, KEA3, STRING.bind library

Content: physical partners from STRING

Interacting proteins (50):
- H2BC11 (H2B clustered histone 11)
- MEFV (MEFV innate immunity regulator, pyrin)
- CDC25C (cell division cycle 25C)
- PPP2R5D (protein phosphatase 2 regulatory subunit B'delta)
- H2AJ (H2A.J histone)
- PRKCB (protein kinase C beta)
- RHOC (ras homolog family member C)
- H2BC12 (H2B clustered histone 12)
- AR (androgen receptor)
- H2AC7 (H2A clustered histone 7)
- PRKAR2A (protein kinase cAMP-dependent type II regulatory subunit alpha)
- PDPK1 (3-phosphoinositide dependent protein kinase 1)
- AKAP9 (A-kinase anchoring protein 9)
- H2BC12L (H2B clustered histone 12 like)
- PRKACG (protein kinase cAMP-activated catalytic subunit gamma)
- RHOB (ras homolog family member B)
- H2BC15 (H2B clustered histone 15)
- PKN3 (protein kinase N3)
- RAC2 (Rac family small GTPase 2)
- RAC3 (Rac family small GTPase 3)
- RAC1 (Rac family small GTPase 1)
- H2BC1 (H2B clustered histone 1)
- RHOA (ras homolog family member A)
- H2BC5 (H2B clustered histone 5)
- H2AZ1 (H2A.Z variant histone 1)
- CDR2 (cerebellar degeneration related protein 2)
- KDM1A (lysine demethylase 1A)
- PPP1CA (protein phosphatase 1 catalytic subunit alpha)
- PKN2 (protein kinase N2)
- H2AC6 (H2A clustered histone 6)
- H2AB1 (H2A.B variant histone 1)
- H2AX (H2A.X variant histone)
- H2AC20 (H2A clustered histone 20)
- ACTN1 (actinin alpha 1)
- PRKACB (protein kinase cAMP-activated catalytic subunit beta)
- H2BC21 (H2B clustered histone 21)
- H2BC17 (H2B clustered histone 17)
- CDC42 (cell division cycle 42)
- PRKCE (protein kinase C epsilon)
- TAB1 (TGF-beta activated kinase 1 (MAP3K7) binding protein 1)
- H2BC3 (H2B clustered histone 3)
- NCOA2 (nuclear receptor coactivator 2)
- H2BC14 (H2B clustered histone 14)
- PRKAR2B (protein kinase cAMP-dependent type II regulatory subunit beta)
- PLD1 (phospholipase D1)
- PRKAG1 (protein kinase AMP-activated non-catalytic subunit gamma 1)
- H2BC13 (H2B clustered histone 13)
- H2BC9 (H2B clustered histone 9)
- H2AZ2 (H2A.Z variant histone 2)
- H2AC14 (H2A clustered histone 14)
